GO0048742 regulation of skeletal muscle fiber development
Mus musculus, miEAA, miRWalk GO mature

microRNAs (9):
mmu-miR-140-5p, mmu-miR-1a-3p, mmu-mir-10a, mmu-miR-340-5p, mmu-miR-10a-5p, mmu-miR-29b-3p, mmu-miR-133a-3p, mmu-miR-2861, mmu-miR-206-3p
